growth factor receptor binding
Rattus norvegicus, Gene Ontology annotations

Binding to a growth factor receptor.

Identifier: GO:0070851
Parent terms: is a signaling receptor binding
Child terms with annotated genes: fibroblast growth factor receptor binding (24); granulocyte macrophage colony-stimulating factor receptor binding (1); granulocyte colony-stimulating factor receptor binding (2); interleukin-2 receptor binding (5); interleukin-3 receptor binding (2); interleukin-4 receptor binding (3); interleukin-5 receptor binding (2); interleukin-6 receptor binding (7); interleukin-7 receptor binding (2); interleukin-9 receptor binding (1); interleukin-10 receptor binding (1); interleukin-11 receptor binding (1); interleukin-12 receptor binding (5); interleukin-1 receptor binding (16); epidermal growth factor receptor binding (37); platelet-derived growth factor receptor binding (14); hepatocyte growth factor receptor binding (2); vascular endothelial growth factor receptor binding (13); glial cell-derived neurotrophic factor receptor binding (4)
Aspect: molecular function
Evidence codes: IEA electronic annotation; IPI physical interaction; ISO sequence orthology

Genes annotated directly (6):
- App (amyloid beta precursor protein): enables, IPI with Ngfr PMID:19334058
- Fyn (FYN proto-oncogene, Src family tyrosine kinase): enables, IEA; ISO
- Gh1 (growth hormone 1): enables, ISO
- Ncstn (nicastrin): enables, IEA; ISO
- Nherf1 (NHERF family PDZ scaffold protein 1): enables, ISO
- Psen1 (presenilin 1): enables, IEA; ISO

Further genes annotated to more specific terms (140):
- Tollip (toll interacting protein)
- Il10 (interleukin 10)
- Hbegf (heparin-binding EGF-like growth factor)
- Timm50 (translocase of inner mitochondrial membrane 50)
- Il5 (interleukin 5)
- Btc (betacellulin)
- Fgf16 (fibroblast growth factor 16)
- Itga5 (integrin subunit alpha 5)
- Fgf9 (fibroblast growth factor 9)
- Pibf1 (progesterone immunomodulatory binding factor 1)
- Fgf2 (fibroblast growth factor 2)
- Fgf3 (fibroblast growth factor 3)
- Fgf23 (fibroblast growth factor 23)
- Atxn2 (ataxin 2)
- Fgf10 (fibroblast growth factor 10)
- Pspn (persephin)
- Pycard (PYD and CARD domain containing)
- Rnf41 (ring finger protein 41)
- Il6st (interleukin 6 cytokine family signal transducer)
- Vegfc (vascular endothelial growth factor C)
- Nrg2 (neuregulin 2)
- Arf4 (ARF GTPase 4)
- Fgf7 (fibroblast growth factor 7)
- Rnf126 (ring finger protein 126)
- Gdnf (glial cell derived neurotrophic factor)
- Plscr1 (phospholipid scramblase 1)
- Sack1b (scaffolding CK1 anchoring protein B)
- Vegfd (vascular endothelial growth factor D)
- Il21 (interleukin 21)
- Myd88 (MYD88, innate immune signal transduction adaptor)
- Il6 (interleukin 6)
- Il36a (interleukin 36, alpha)
- Csf3 (colony stimulating factor 3)
- Il3 (interleukin 3)
- Frs2 (fibroblast growth factor receptor substrate 2)
- Snx1 (sorting nexin 1)
- Agr2 (anterior gradient 2, protein disulphide isomerase family member)
- Nrtn (neurturin)
- Epgn (epithelial mitogen)
- Vav2 (vav guanine nucleotide exchange factor 2)
- Flrt1 (fibronectin leucine rich transmembrane protein 1)
- Pik3r1 (phosphoinositide-3-kinase regulatory subunit 1)
- Pgf (placental growth factor)
- Ern1 (endoplasmic reticulum to nucleus signaling 1)
- Artn (artemin)
- Il12a (interleukin 12A)
- Sdcbp (syndecan binding protein)
- Il1r1 (interleukin 1 receptor type 1)
- Tlr9 (toll-like receptor 9)
- Fgf18 (fibroblast growth factor 18)
- Snx4 (sorting nexin 4)
- Esm1 (endothelial cell-specific molecule 1)
- Il6r (interleukin 6 receptor)
- Snx2 (sorting nexin 2)
- Trip6 (thyroid hormone receptor interactor 6)
- Klb (klotho beta)
- Ptprj (protein tyrosine phosphatase, receptor type, J)
- Erbb4 (erb-b2 receptor tyrosine kinase 4)
- Fer (FER tyrosine kinase)
- Fgf17 (fibroblast growth factor 17)
- Frs3 (fibroblast growth factor receptor substrate 3)
- Erap1 (endoplasmic reticulum aminopeptidase 1)
- Glmn (glomulin, FKBP associated protein)
- Pten (phosphatase and tensin homolog)
- Yes1 (YES proto-oncogene 1, Src family tyrosine kinase)
- Vegfb (vascular endothelial growth factor B)
- Cd300lf (Cd300 molecule-like family member F)
- Ereg (epiregulin)
- Cd44 (CD44 molecule)
- Il12b (interleukin 12B)
- Ceacam1 (CEA cell adhesion molecule 1)
- Fgf5 (fibroblast growth factor 5)
- Il36rn (interleukin 36 receptor antagonist)
- Vegfa (vascular endothelial growth factor A)
- Lyn (LYN proto-oncogene, Src family tyrosine kinase)
- Grb2 (growth factor receptor bound protein 2)
- Egf (epidermal growth factor)
- Irak4 (interleukin-1 receptor-associated kinase 4)
- Pdgfrb (platelet derived growth factor receptor beta)
- Sla (src-like adaptor)
- Il12rb1 (interleukin 12 receptor subunit beta 1)
- Ecm1 (extracellular matrix protein 1)
- Fgf20 (fibroblast growth factor 20)
- Il7 (interleukin 7)
- Il11 (interleukin 11)
- Vav3 (vav guanine nucleotide exchange factor 3)
- Nrxn1 (neurexin 1)
- Shc1 (SHC adaptor protein 1)
- Il1b (interleukin 1 beta)
- Rasa1 (RAS p21 protein activator 1)
- Il9 (interleukin 9)
- Efemp1 (EGF-like fibulin extracellular matrix protein 1)
- Pdgfra (platelet derived growth factor receptor alpha)
- Tnk2 (tyrosine kinase, non-receptor, 2)
- Fgf8 (fibroblast growth factor 8)
- Tlr5 (toll-like receptor 5)
- Grin2b (glutamate ionotropic receptor NMDA type subunit 2B)
- Itgb3 (integrin subunit beta 3)
- Ms4a1 (membrane spanning 4-domains A1)
- Tgfa (transforming growth factor alpha)
- Dab2ip (DAB2 interacting protein)
- Cblc (Cbl proto-oncogene C)
- Il4 (interleukin 4)
- Pigr (polymeric immunoglobulin receptor)
- Cadm4 (cell adhesion molecule 4)
- Pdgfc (platelet derived growth factor C)
- Tslp (thymic stromal lymphopoietin)
- Flrt3 (fibronectin leucine rich transmembrane protein 3)
- Pdcl3 (phosducin-like 3)
- Il23r (interleukin 23 receptor)
- Fgf19 (fibroblast growth factor 19)
- Pdgfd (platelet derived growth factor D)
- Fgf4 (fibroblast growth factor 4)
- Cnot9 (CCR4-NOT transcription complex subunit 9)
- Adam17 (ADAM metallopeptidase domain 17)
- Socs5 (suppressor of cytokine signaling 5)
- Il1f10 (interleukin 1 family member 10)
- Cd2ap (CD2-associated protein)
- Sos1 (SOS Ras/Rac guanine nucleotide exchange factor 1)
- Il36b (interleukin 36, beta)
- Il2 (interleukin 2)
- Fgf1 (fibroblast growth factor 1)
- Grem1 (gremlin 1, DAN family BMP antagonist)
- Ncam1 (neural cell adhesion molecule 1)
- Cdh5 (cadherin 5)
- Il1rn (interleukin 1 receptor antagonist)
- Irak1 (interleukin-1 receptor-associated kinase 1)
- Areg (amphiregulin)
- Kl (Klotho)
- Gata3 (GATA binding protein 3)
- Ccdc88a (coiled-coil and HOOK domain protein 88A)
- Pdgfa (platelet derived growth factor subunit A)
- Flrt2 (fibronectin leucine rich transmembrane protein 2)
- Csf2 (colony stimulating factor 2)
- Pdgfb (platelet derived growth factor subunit B)
- Jak2 (Janus kinase 2)
- Il1a (interleukin 1 alpha)
- Il1rap (interleukin 1 receptor accessory protein)
- Lingo1 (leucine rich repeat and Ig domain containing 1)
- Cntf (ciliary neurotrophic factor)
